# wound healing spreading of cells

Organism: Homo sapiens
Source: miEAA, miRPathDB GO Biological process mature

microRNAs (17):
- hsa-miR-543
- hsa-miR-101-3p
- hsa-miR-145-5p
- hsa-miR-143-3p
- hsa-miR-218-5p
- hsa-miR-181b-5p
- hsa-miR-205-5p
- hsa-miR-26a-5p
- hsa-miR-133a-5p
- hsa-miR-152-3p
- hsa-miR-128-1-5p
- hsa-miR-155-5p
- hsa-miR-31-5p
- hsa-miR-200c-3p
- hsa-miR-30a-3p
- hsa-miR-144-3p
- hsa-miR-22-3p
